lncRNA binding
Nakaseomyces glabratus CBS 138, Gene Ontology annotations

Binding to a long noncoding RNA (lncRNA).

Identifier: GO:0106222
Synonyms: long noncoding RNA binding
Parent terms: is a RNA binding
Aspect: molecular function
Evidence codes: IEA electronic annotation

Genes annotated directly (1):
- CAGL0J02200g: enables, IEA
